Organism: Mus musculus
Source: singleCellBase
Tissue: Skin

Markers, PMID 30561324 (3):
- Ptprc (protein tyrosine phosphatase receptor type C)
- TcRgd
- Vg3

Cell type: Vg3d T cells, Skin
Papers: Murine HSCs contribute actively to native hematopoiesis but with reduced differentiation capacity upon aging
